# BHLHE40-AS1

Organism: Homo sapiens
Source: Enrichr library lncHUB lncRNA Co-Expression
Set type: genes whose expression correlates most with the named gene across public RNA-seq samples
Resource: https://amp.pharm.mssm.edu/lnchub/

Genes (100):
GPR65, GBP1, CALHM6, C5orf15, CXCR6, TANK, CCL5, GBP3, GBP2, HLA-DRA, OR5H6, BTN3A3, PRDM1, SIRPG, KIAA0040, CMTM6, NKG7, BTN3A1, SUSD6, FASLG, HLA-DRB1, SLC25A24, GZMK, BTN3A2, GIMAP4,
IFNG, BHLHE40, PDCD1, CCR5, APOL6, CDC42, MBD2, HLA-DMB, SBNO2, CD80, GZMA, CRTAM, HLA-DQA1, ZFP36L1, ZNF80, CXCL9, MOB1A, UCP2, IL10RA, DENND2D, TIFA, HLA-DMA, GZMH, IRF1, CXCR3,
GPR31, HLA-DPA1, IL15, ZNRF2, KIAA1217, PRF1, TNFRSF9, APOBEC3G, HLA-DOA, HLA-DQB1, HLA-DPB1, IL2RB, GBP5, DTX3L, APOL3, STAT1, CD200R1, SEMA3F, IRF2, LAP3, ARRDC3, GBP4, APOBEC3H, EFR3A, SELENOT,
PRKCH, MYOF, PLAAT4, P2RY10, VAV3, MAT2B, PHF11, ZNF267, TIGIT, CCDC197, PARP9, SAMD9L, SPTY2D1, LAG3, TAPBP, CD74, SLAMF8, ARF6, PSME1, PARP14, TMEM50A, XCL2, IL13RA1, BCL2L11, FCHO2
